Kufor-Rakeb syndrome
Homo sapiens, Orphanet rare diseases and associated genes

Kufor-Rakeb syndrome (KRS) is a rare genetic neurodegenerative disorder characterized by juvenile Parkinsonism, pyramidal degeneration (dystonia), supranuclear palsy, and cognitive impairment.

Identifier: ORPHA:306674
Parent terms: is a Neurodegeneration with brain iron accumulation; is a ATP13A2-related parkinsonism; is a Supranuclear eye movement disorder

Associated genes (1):
- ATP13A2 (ATPase cation transporting 13A2): disease-causing germline mutation(s) (loss of function), PMID:2276817 PMID:22166458
